# adenylate cyclase activator activity

Organism: Homo sapiens
Source: Gene Ontology annotations
Aspect: molecular function
Evidence codes: IDA direct assay; IEA electronic annotation; ISS sequence or structural similarity; TAS traceable author statement

Binds to and increases the activity of adenylate cyclase.

Genes annotated directly (5):
- CALM1 (calmodulin 1): enables, IDA PMID:11807546; IEA
- CALM2 (calmodulin 2): enables, IDA PMID:11807546; IEA
- CALM3 (calmodulin 3): enables, IDA PMID:11807546; IEA
- GNAS (GNAS complex locus): enables, TAS; ISS
- RAF1 (Raf-1 proto-oncogene, serine/threonine kinase): enables, IDA PMID:15385642

Identifier: GO:0010856
Parent terms: is a cyclase activator activity; is a adenylate cyclase regulator activity
